HDAC2 (histone deacetylase 2)
Homo sapiens, RegNetwork

Targets (543):
DELEC1, ABCB4, ABL1, ACAN, ACE, ACSM3, ADAMTS3, ADD2, ADH6, AGFG2, AGT, AIF1L, AIG1, AKR1C1, AKR1C3, ALDH1A2, ALDOC, ALOX5, AMN, ANKRD30BL, ANTXR1, AOC3, AP1G2, APAF1, APC2,
APOC1, APOH, APOL4, ARHGAP24, ARHGAP45, ARID4A, ARL4A, ARVCF, ASGR2, ASH2L, ASL, ASPSCR1, ATAD2, ATP13A4, ATP8B1, AUTS2, BCR, BIN1, BIRC6, BMP7, BPIFB2, BRCA1, BRMS1, BRMS1L, BSCL2,
BUB1, BUB3, C16orf54, C1R, C3, C5orf46, C6orf47, CA5A, CACNA1E, CACNA2D4, CACNG1, CAD, CARS1, CBX5, CCDC116, CCL14, CCL2, CCNE1, CD19, CD1D, CD7, CDC20, CDH1, CDH11, CDH23,
CDK15, CDKN1A, CDS2, CDYL, CEACAM1, CEMIP, CFAP161, CHST10, CIRSR, CITED2, CLASP1, CLIC1, CLIP3, CLTC, CMBL, CNST, COL1A2, COL9A3, COMP, COMT, CORO1C, CPN2, CRKL, CRTAM, CSAG1,
CSNK2A1, CSNK2A2, CTAG2, CTBP1, CTNNA1, CTSH, CTXN1, CXADR, CXCL16, CXCL8, CYTIP, CYTOR, DAXX, DDAH2, DDX20, DGCR8, DHRS2, DLK1, DMAP1, DMPK, DNMT1, DNMT3B, DPEP1, DSCR4, DSCR8,
DYNC1H1, DYNLL2, EBI3, ECD, ECE1, EDN1, EED, EGLN3, EID2, ELOVL2, EML4, EPB41L2, EPO, ERBB3, ETFB, ETV4, EVL, EZH2, FABP1, FABP3, FAM78A, FANK1, FAXDC2, FBXW4P1, FDFT1,
FGF21, FGFR2, FGL1, FIBCD1, FKBP3, FOXF1, FUT3, FUT5, FUT6, FUT8, FXYD1, FXYD3, FZD2, G6PC1, GAGE1, GAGE12F, GAGE2B, GAGE2C, GAGE2D, GAGE4, GATA1, GFM2, GFOD1, GLTPD2, GMPS,
GNAZ, GNB1L, GNG11, GNPDA2, GOLPH3L, GP1BB, GPR37, GPRC5C, GPX2, GRAMD1A, GRHL3, GRM2, GTPBP2, GTSF1, H1-1, H1-3, H1-4, H1-6, H2AC1, H2AC4, H2AC6, H2BC10, H2BC18, H2BC21, H2BC4,
H2BC5, H2BC6, H2BC8, H2BC9, H3C1, H3C2, H3C6, H3C7, H4C14, H4C4, H4C5, H4C8, HAMP, HBA1, HBA2, HBZ, HCFC1, HDAC1, HDAC10, HEMGN, HEPACAM, HEPH, HERC5, HIF1AN, HIRA,
HLF, HNRNPR, HOPX, HOXB9, HOXC5, HOXC6, HP, HPN, HSD17B2, HSPB6, HVCN1, HYAL1, ICAM2, ICAM4, ICAM5, IFRD1, IGF1, IGSF1, IKZF1, IKZF4, IL13RA2, IL1RN, IL2RG, IL7, ING1,
INSIG2, ISM2, ITGA5, ITGAL, ITGB1BP1, ITIH2, ITPR1, ITPRID2, JUP, KCNH2, KCNJ6, KCTD20, KDM5B, KLF1, KLF4, KLHL22, KRT1, KRT17, KRT5, KRT6A, KRT6C, KRT75, KRTDAP, LAMA2, LAMC3,
LAT, LBH, LEAP2, LIPC, LRG1, LRPPRC, LRRC32, LRRC61, LRRC74BNL, LSR, LUZP4, LY86, LYPD6B, LYZ, LZTR1, MAD1L1, MAGEA12, MAGEA2, MAGEA3, MAGEB1, MAGEB2, MAN1C1, MAPK1, MBD2, MECOM,
MED15, MEF2C, MEIOB, MGST2, MOGAT2, MOGAT3, MRGPRF, MRPL40, MSH5, MST1, MST1P2, MTA1, MTF2, MTTP, MUC5AC, MXD1, MYC, MYCN, MYEOV, MYL2, MYO7A, NACC1, NBPF1, NCKAP1, NCKAP1L,
NDC1, NEB, NEK3, NEK6, NFE2, NKD1, NLE1, NMU, NOD2, NOP53, NOTUM, NR0B2, NRIP1, NSD2, NUDT3, NUP214, OPTN, OSBPL10, P2RX6, P2RY8, PA2G4, PAGE1, PDE1C, PDE4DIP, PDGFRB,
PDIK1L, PGM2, PHB1, PHB2, PHF19, PHF21A, PI4KA, PICALM, PIM1, PLEK, PMF1, PML, POLR2B, POLR2J3, POSTN, PPARD, PPIL2, PPIP5K2, PPM1F, PPM1K, PPP1R8, PPP2R5C, PRAME, PRAME-AS, PRKCB,
PRMT1, PRODH2, PRR15L, PRRC1, PSME1, PTGS1, PTMA, PTPN4, PTPRE, PTPRS, QKI, QRFP, QSOX1, RAB17, RAB34, RAB36, RAMP2, RANBP1, RASGRP3, RB1, RBBP4, RBBP7, RBP1, RBPJ, RBPJL,
RCOR1, RECQL5, RELA, RFX5, RHAG, RHBG, RHD, RIF1, RIPOR3, RMI2, RNASEH2A, RND2, RND3, RO60, ROCK1P1, RSPH14, RTBDN, RTL10, RUNX1, RUNX3, SALL1, SAMSN1, SAP30, SBK1, SBSN,
SDF2L1, SEC16A, SEPTIN5, SERPINA1, SERPINA11, SERPINA3, SERPINA4, SERPINA5, SERPINB10, SERPIND1, SETDB1, SFRP1, SGK1, SGPP2, SHD, SHOX, SIN3A, SIRPB1, SKP1, SLC13A3, SLC13A5, SLC25A1, SLC2A5, SLC39A5, SLC40A1,
SLC44A2, SLC47A1, SLC4A1, SMAP2, SMARCA5, SMYD1, SMYD3, SNAI2, SNAP29, SNW1, SNX16, SNX20, SOAT2, SOCS2, SP1, SP3, SPDL1, SPEN, SPN, SRCAP, SRRM1, ST6GALNAC1, ST8SIA2, STAP1, STAR,
STAT3, STAT5A, STAT5B, STRIP2, SULT1A1, SULT1A2, SULT1A4, SULT2A1, SUV39H1, SYVN1, TAF9, TAGLN, TANGO2, TBC1D8, TCF12, TESC, TESPA1, TEX15, TFF3, TGFBR2, THAP7, THAP7-AS1, THRA, THRB, TKTL1,
TLCD3B, TM4SF5, TMEM126B, TMEM37, TMT1B, TNFSF10, TOP2A, TOP3B, TP53, TP63, TRIM50, TRIM73, TRMT2A, TSPO, TTC39B, TWIST1, TXNRD1, TXNRD2, UBAC1, UBASH3A, UBE2L3, UBR4, UBXN11, UNC45B, USP20,
VAT1L, VEGFA, VWDE, WDR74, WDTC1, YDJC, YPEL1, YY1, ZBTB35, ZIM2, ZNF175, ZNF280A, ZNF280B, ZNF460, ZNF587, ZNF595, ZNF718, ZNF805
